Organism: Homo sapiens
Source: LncTarD

Negatively regulated targets (1):
- IGFBP4 (insulin like growth factor binding protein 4): Lung cancer, energy metabolic process(+);cancer progression(+); PMID 28946875

Regulator (lncRNA or gene): IGFBP4-1 (insulin like growth factor binding protein 4)
